hsa-miR-655
Homo sapiens, Harmonizome dataset TargetScan Predicted Nonconserved microRNA Targets

microRNA 655. microRNAs (miRNAs) are short (20-24 nt) non-coding RNAs that are involved in post-transcriptional regulation of gene expression in multicellular organisms by affecting both the stability and translation of mRNAs. miRNAs are transcribed by RNA polymerase II as part of capped and polyadenylated primary transcripts (pri-miRNAs) that can be either protein-coding or non-coding. The primary transcript is cleaved by the Drosha ribonuclease III enzyme to produce an approximately 70-nt stem-loop precursor miRNA (pre-miRNA), which is further cleaved by the cytoplasmic Dicer ribonuclease to generate the mature miRNA and antisense miRNA star (miRNA*) products. The mature miRNA is incorporated into a RNA-induced silencing complex (RISC), which recognizes target mRNAs through imperfect base pairing with the miRNA and most commonly results in translational inhibition or destabilization of the target mRNA. The RefSeq represents the predicted microRNA stem-loop. [provided by RefSeq, Sep 2009] (NCBI Entrez Gene Database, 724025)

Link: http://www.targetscan.org/cgi-bin/targetscan/vert_70/targetscan.cgi?mirg=hsa-miR-655
Set type: microRNA
Association: target gene-microRNA associations predicted using nonconserved miRNA seed sequences
Measurement: association by computational motif search

Genes (426):
SULT1E1, TYW5, TSPAN19, EAF2, MYF5, BLTP3A, USP43, SLC9C1, CDK2AP1, SYCP2L, KRTAP4-11, NECAB1, TRIM49C, KRTAP4-8, UTP3, TRIM49, OCA2, WDR72, SLC25A17, CNST, ZNF527, MEPE, EPB41, SPOCK3, GNPAT,
CCDC34, PARD6G, SESN1, ZDHHC21, HSPA14, FAM114A2, PAPSS2, NOA1, TUBE1, DSG3, SNRPGP15, ZNF695, PRKACB, BRWD1, ANKRD7, DPH7, RO60, MTM1, PHF21B, CMTM8, NADK, EIF5A2, SLC35G1, DHFR, C6orf58,
TRIM5, KRTAP4-5, APOBEC3A, SOX18, APOBEC3B, TMEM242, SNRPE, TKTL2, TRIM45, F2R, AGTPBP1, CEP20, STOX1, ZNF507, CSTA, SLC22A4, STK17A, PTGER3, RPS6KL1, PIGW, HECTD2, CYP3A5, CCNG2, FTSJ1, UFL1,
RPRD2, DCTN6, NECTIN1, GCFC2, ZNF77, TBC1D3H, TSPAN6, TBC1D3F, TBC1D3, ZMYND8, SHOC1, TBC1D3B, CDK1, IL7, VGLL3, TBC1D3C, FAM174A, HRNR, ANGPTL3, TIMMDC1, BRAT1, BIRC3, TMOD3, PDK1, VPS13B,
EBF1, GXYLT1, ZNF461, COL11A2, N4BP2, ZFP1, MOB3B, IFT54, KLHL42, WDR26, PRDX1, PRLHR, CHSY3, ELMOD2, PMPCB, FHL5, FBXL4, IFNG, SKP1, CCDC39, DPH6, SGO1, CCDC80, BAAT, DNAJA2,
MEAK7, RAB3IP, ZNF286A, STMND1, BAGE, ZNF334, CDKN1C, ZNF700, TAF1A, TMEM170A, CNTN3, FRG2, ITGA1, TMEM14B, MTREX, PLEKHA5, WDR44, CYYR1, UBXN8, FPGT, CDKN2AIP, PDGFC, RFC5, PDSS2, TMEM252,
TAF1, TIGAR, BOLL, APOO, SHPRH, RBMXL1, SLC35F6, NOM1, TCF24, ADGRG7, CHAD, EFR3A, HLA-G, TXNDC17, PAH, BCL2L11, CYP2C8, ZFR, RASSF5, B3GNT5, PCDH11X, SYCP3, PPBP, ITGB1, RBM7,
RAB14, SLC20A2, CCT5, BTLA, MATCAP2, ZKSCAN3, RAB6D, TRAPPC12, KLF5, PCDHB15, TESPA1, TMEM209, ZNF318, PTPRC, FRG2C, SMARCAD1, ATF7IP2, PRDM2, LBR, GLRA3, PDLIM5, PEX2, LINC02915, USP48, CCDC112,
RFK, RFPL2, SUSD5, CLCA2, PPDPFL, DKK3, FAM135A, TRAK1, LTO1, RFPL1, SYTL2, DHFR2, CXCR4, DYTN, LRRC34, CCNK, KCNJ16, CARD11, DCLRE1B, ZNF425, CENPK, DBX2, AK9, B4GALT6, COG7,
PHAF1, SLC16A4, RAB29, DPP4, SLITRK1, HSD17B12, AEBP2, CASP6, PLN, ZNF302, TRMT5, PJA2, ATF2, MINDY2, ZNF493, EXOC1, DNAJA3, CNOT6L, SMC6, ZNF879, SCAI, RNF38, CHIC2, MATN3, TMEM161B,
GADD45A, ERICH3, RNF213, IDI1, MR1, FMO5, DACH1, KLF3, SOX15, HDAC2, KYAT3, CALU, OMD, FNBP4, ACTL6A, GSPT2, UPF3A, FH, ZNF595, CPOX, TEX261, VPS13A, LOC100505549, ITGB8, C8orf76,
KCTD8, KLC1, BIRC6, METTL6, SSMEM1, DYRK4, SETX, TRMT13, DIPK2B, ZNF90, KDELR3, NFE2L3, GSTA4, C11orf71, ENPP3, ZC3HC1, CYP39A1, RALGPS2, ARHGAP5, ZNF571, ATAD2, DENND1B, SF3A1, TRMT9B, APAF1,
RNFT1, SMPDL3A, ZBTB49, TFDP2, STEEP1, APPL1, SLC35F1, HDHD2, BANK1, ITGA4, TBX18, MYO5A, CGGBP1, BMP5, ABCE1, ELOVL5, CAPZA1, RNF180, PLG, TRMT10A, RNF141, ZNF80, YOD1, ADAM18, LTV1,
SYNJ1, EXOC2, ALG10B, PMAIP1, SLC12A6, VAV3, RHOQ, SEMA3D, RGPD4, LZTFL1, TMPO, FBXL3, SYCP2, PREPL, LNX1, NEBL, ZNF37A, IYD, ZBTB6, THAP2, RIMOC1, HOXA2, SECISBP2L, EI24, RBM26,
SLC26A4, GNAQ, MDC1, DSN1, CEP41, TMEM117, ZNF492, CLCN5, KCNV1, CFAP418, SHTN1, DISC1, KANK1, MLLT3, ACER3, UBA6, MIER1, CACNB4, NPY2R, TAP2, UTP15, SERPINB9, LYZ, FAM13C, CCDC88C,
ACSL3, NWD2, LOC643802, ECT2, PAICS, PLGLB1, GNL3, SPICE1, PLGLB2, AP1S3, TCAF1, SUPT7L, UBD, LMBR1, HPGD, PSMA1, GRIN2A, PPP4R1, MBNL3, ALKAL2, NRP2, ZNF91, CXADR, SFPQ, MYOT,
PAK5, SLC35D3, F2RL1, C1QTNF7, RAB20, PPM1A, RGPD5, SPIN1, DDX20, ARPC5, EXOC8, GNE, KRTAP7-1, ST7L, WWP2, FAM8A1, GCA, E2F8, CHORDC1, KMO, FOXR2, STX17, IRAK1BP1, KCNA4, TAGAP,
SMC2
